stomach (part 3 of 3)
Sus scrofa, TISSUES (Jensen lab), experiments channel; confidence from 1 to 5

A dilatation of the alimentary canal of a vertebrate communicating anteriorly with the esophagus and posteriorly with the duodenum.

Identifier: BTO:0001307
Parent terms: part of gastrointestinal tract
Child terms with annotated genes: stomach smooth muscle (9019)
Aspect: BrendaTissueOBO
Further genes annotated only to more specific terms: 368

Genes annotated directly: confidence 1, Array, continued:
ARRDC3 MBTPS2 SULF2 GATA3 CCL2 TOP2B AGO4 CCN1 ZNF451 C2orf76 LNPEP MAMDC4 ELMOD2 TMEM278 PSMG4 LRP2 HYPK FLRT2 PLCG1 C11orf52 TACSTD2 COL4A4 DHX37 EZH1 TRIM35
ZNF740 RAF1 TAOK2 ELP2 CUL7 EBAG9 TMEM25 SMAD6 DEF6 EEIG2 SLC9B2 ARAP2 CDYL HMX1 ALKBH5 MICU3 RRM2B NDUFB5 C2CD2L TUB ACAA2 CDK10 MCTP2 THAP7 C12orf65
PLCH2 TLR8 DHRS4 ADAMTS8 KCNK17 RPS27A FRG1 IL18BP SMC1A CDC37L1 BTBD19 GFM1 SEMA4G ADCY5 SNX29 SCMH1 CD8A TCF21 MNX1 SERAC1 LEPROTL1 SLC26A2 SPTLC3 RNF26 PRADC1
PCF11 NUP188 PRPS2 UTP25 TRPM7 ERG LUC7L3 RASSF2 SLC47A2 RSPRY1 TMEM170A BRPF3 LOC100737912 RRM2 CTNS ANAPC10 MIR326 NAPG RPAP1 RAD17 ANP32E USP38 RASA2 IPO8 XRCC6
SLC5A2 STXBP1 NPEPL1 SASH3 SMYD5 CSNK1G1 R3HDM1 C2CD3 LDLRAD1 PROX1 SNRNP48 POLR3E MRPL47 FOXN4 ADAT2 TMEM184B ASPNAT IL17RD HOMER2 DNMT3B CDH22 PIK3IP1 BSDC1 SNX30 CDC123
PPTC7 MPI LOC100521140 MTERF1 SLC30A1 EFTUD2 ABCC5 SLC9D1 EBF3 PEA15 SLC25A26 GZMA FSD1L CBR4 CLIP2 IFT88 PHF1 PDSS2 SHPRH TCTN2 MPZL3 INPP5F UBALD1 FKBP3 TFB1M
EMC10 CCL17 ACVR2B RAB4B CD200R1 NSF SH3BP5L ERN1 KCNE5 TIMP1 CISD3 DCP1B MTMR4 TMEM42 DYSF GCA ADCY1 A0A5G2QQM5_PIG RNLS BMP3 SLC35A1 CD93 HELB DCAF13 KAT8
DEFB1 LOC100154179 IL11RA PDCD4 RELCH PABPN1L FAM185A ARHGEF10L WDFY4 P3H1 LNX2 TPPP KCND3 TIMM8B DIXDC1 PCNP MRC1 APAF1 FAXDC2 POLB LRRC32 SLC45A3 GORAB SOAT1 SCAND1
ZNF777 TPRG1L METTL4 SMARCA4 CHD7 KRT72 CA10 LOC100513863 TIAM1 POLE RNF115 SLA2 PSMC1 AP1S1 GNLY COL22A1 ERO1A RIMS1 KDR OAS1 PWWP3A CAMK2N1 TMEM160 LIG3 ACTL6A
HNF1B RIN3 MOV10 TRAFD1 A0A5G2QED1_PIG MIR195 ENPP5 TIGAR WWC1 KDF1 PLD1 IL20RA PDK1 NDUFA10 IFFO2 SLC2A13 GALNT9 P2RY1 CMKLR1 COMMD4 ATP7A LOC100158011 ABITRAM ARAP1 DZANK1
NANS LOC100157018 UACA SOX17 NLRP12 NIT1 LRRN2 ODF2L ID4 MRPL13 GUCD1 KCNH2 PEX2 DLEU7 AQP5 RSAD2 GPR39 ADPRM HMGCL RPS6KA1 NKIRAS2 DHX35 SLC25A12 TBC1D30 PHYKPL
ATXN1L DDX52 LCK BICDL2 RFC2 TTLL3 DPH1 TASOR FAM120B PLXNA4 GPR176 ABCC2 ITK A0A5G2QK97_PIG PARVG AQP4 METTL21A GMPR PELO GPAT3 TMEM127 PPP2R5A MYO18B RNF7 HYCC2
ARID3B CD72 C14H12orf43 PARP2 CYB5R3 PHYHD1 POLR3F IFT172 SLC38A12 TLCD3B SYT16 PRDM4 LOC100156664 ADPGK PCDH1 SAMD8 EEF1E1 I3L9Z6_PIG ACACB CORO1A BMP1 TNRC6B ABHD4 DDX54 MIRLET7A-1
NSUN4 SP110 AGBL5 ITSN1 ITPKC EEF2KMT CXCL11 SNX24 HES6 SEMA4A LDB3 BCAM L3MBTL2 LIN52 AMBP AVPI1 SLC4A3 ME1 CHST3 NSMAF TEX10 HIC2 CYP2U1 TSPAN6 TRABD
HCN3 AAK1 PARD6G VPS4A GPR52 RFX3 VGLL4 TTLL12 LYSMD4 IFFO1 TBPL1 WNT2B UBL7 MIR182 SMAD7 MRPL3 PWWP3B AGPAT5 WRN DGKH ST3GAL2 EFR3B MRPS6 CWF19L2 GCC1
PPFIBP2 PANK4 TLL2 UBA5 FXR2 RUNX1T1 ARHGAP4 HMX2 SLC32A1 DPF1 BCKDHB CCSAP TRIM62 RNF182 LY75 CCDC28A SLC66A1 MRPS22 ZNF2 MACROH2A2 CC2D1B PTK2B ZDHHC15 NUDT13 ARHGAP6
NFASC PRKDC ATXN7L2 TIMCC KAT2A CELA1 FBXO7 TRIM14 THTPA BCL2L14 ACOT13 ETFRF1 CENPM ZNF274 MFSD11 SYNE2 COQ6 IFRD1 WFDC3 ARHGAP45 EP400 SCN7A CGNL1 AASDH CTCFL
HMGXB4 ASAP1 RNF145 OGFOD2 BCDIN3D GEMIN2 NRXN2 RPRD1B ADHFE1 FRMD1 CENPA SHE I3L7K4_PIG RIPK4 DLL4 BCL2L15 MED17 MTMR9 OAT ALDH1L2 TMCC1 SHB AKAP9 SNX18 LRCH2
AGTPBP1 TUBGCP3 SFXN3 F1RF63_PIG IZUMO1 LOC100154979 ZNF239 INTS5 SLC66A2 HELQ SCLT1 MIR383 TXNRD2 USP18 GAP43 HNF1A NCBP1 FIG4 TMEM209 ZNF329 UBXN2B NR2C1 BEX1 EPS8L3 ADAMTS9
LOXL4 CEP43 CMTR1 GPT SLC25A13 CCDC74B LRRCC1 PPWD1 PHGDH GLYR1 FDPS WIPI1 PNPO SLAMF6 INKA2 MBD6 TMTC4 ZNF75D NFKBIL1 MCM8 TAPBPL LSM6 SMIM15 LOC100525318 RTL1
F1RIK6_PIG DCAF12 C2orf73 PVRIG DOCK11 UFD1 SPATA2L SLC38A6 CRLS1 PLD2 CD48 XRCC3 MDC1 REEP6 LIAS TAF15 ZNF565 ZC3H15 ACTR6 ZFP1 CELSR1 DNAJB12 HAS1 GALNT11 COLEC10
LOC100737265 COQ10B BAG4 LOC102158679 HMX3 PHETA1 SEC61B C1orf112 MED8 LIN7B PPP6R3 SPICE1 APOO MEOX1 ZNF79 SPG11 PPIL1 ZFYVE26 ADGRB3 SECISBP2 ZDHHC23 LRPPRC CMTM7 FZD6 FGF8
CDK20 RNF6 ABCA3 GATA5 TRMT6 CEP85 PDE12 CCDC60 TTC31 SAMD4B BLOC1S5 CASP10 AMMECR1 TDRD3 MAT2B HLCS TCEAL1 ANKRD49 SLC9A7 HOXA7 INTS6L MORN4 PPM1G ZNF671 C18orf25
PITPNM3 GLB1L LPGAT1 MAPK10 AGTRAP CDK2AP1 TCTN1 SLC35B1 ADGRF5 NPR1 POGLUT3 ITGA11 PAFAH1B3 ABHD1 NFYC SGK3 MRS2 C8orf82 PNOC A0A5G2QZE0_PIG RPP30 ZC3HC1 GJD4 BLOC1S1 MAGI1
CHSY1 NDFIP1 METAP1 PHLPP1 LOC100627167 ASL NCOA7 C2orf72 GGCX MAP2 SHANK1 SLC6A14 SLC25A24 MAGI2 RPA1 TAF8 MTRR DHDDS RBAK TMEM255B UBR2 HLTF PCGF3 USP15 ARHGAP29
SOS1 RASSF10 SP9 GATAD1 MIR935 INPP5K POU6F2 PTGFRN NEDD4 TIMM10B DOCK5 DBNDD1 ADGB DRAXIN DDHD2 EGLN2 PCSK1N FRMD8 GMPS PRDM16 PLAGL1 RRAGC DNASE1L3 PPP5C LOC100624226
ITFG2 RASIP1 AVEN COG4 TTYH2 DNM3 ADORA2B NADSYN1 LOC100124654 EHMT2 CLN6 RCC1L PHEX ZC3H12C NUP98 PIAS3 SAV1 MED7 ACSS3 THNSL1 DIS3L2 RBP1 HAX1 A0A5G2QG23_PIG TSPAN9
C9orf152 PCDH9 LFNG COX18 GORASP1 SKOR2 ssc-miR-92a FKBP14 MYPOP SCN8A CYP2B6B MAPK4 CASP8 IGSF9 ABCF2 PTBP2 GMPR2 LOC100153598 FEN1 RENBP GTF3C5 ITGA9 SMN1 PCBD1 CNPY2
CXXC1 STRADA LXN SLC10A3 CTF1 RNF44 EDC3 K7GSB8_PIG NTPCR DCTN1 F1S6W1_PIG NAGA ABCB10 TMEM184A CHD1L RIT1 FXYD5 RBM41 PCDH19 SEC23B HDAC6 POLR3D MTREX SEC13 GIPC2
CAB39L PSIP1 C3orf18 UBXN8 ACAD9 ACAD11 RELL1 FOXQ1 BMP2K RBM26 LOC100738412 CTDP1 NOC3L ZNF438 EIF1AD PXDC1 TNPO1 ULK2 OBI1 ARG2 ASCL4 SKAP2 OLIG1 ZSCAN29 RFC5
FIGN RETREG2 SLC29A3 RAC2 REL SRP9 PRKAR1B SAMSN1 SMAD2 LZTR1 SLCO2A1 SEMA3D MTF1 CRHR1 LOC100739499 MIR505 ZC3H12D MBP TMEM243 ASB7 NEFM SERPINB8 DBP ETNPPL TAF6L
TMTC3 SARM1 GNAZ HDAC10 CXorf38 SOX13 RPP40 DFFB CCL20 FAM43A PI4KB SRSF5 HS6ST1 ZNF395 ZNF648 GAS6 RCN2 LOC100523310 IL4R PEF1 ZNF792 SORCS1 ANKRD6 ZNF277 ERO1B
COG2 TMEM229B PRKAR2B CLEC2B MSL2 CNIH1 ALDH3A2 TRIM47 PFDN6 IGFBP2 VPS13D HSF2BP UPTI TRPA1 DCUN1D4 ALDH16A1 LOC100516631 SLC7A8 RGS1 CELSR3 PUS7 CRTC3 OR51F2 ATP10A ENHO
PRPF3 TUBB2B RGL2 ZBTB39 SSR4 PRF1 TM2D3 FGD1 FLAD1 SUMO3 CWC25 EXOSC1 ATP1B3 TIMM21 MYEF2 ATG9A CCDC120 SLC24A2 ELMO2 CD3E CD37 DDX24 MINPP1 CINP PTGER4
MYSM1 RHOA GPR68 ALOX5AP LTA POFUT2 RASSF4 MFGE8 FIGLA KY AP2A1 CEP295 CBX5 FAM89A ZFAND5 DDX50 SMC4 EMX2 PAG1 NCAPD3 SUV39H1 EIF3I TREM1 FUBP3 HAVCR1
TRIM24 SNRK SLC35A2 TMEM43 DNAJC9 NT5C TYMS GFOD1 OSBPL1A USP5 WFDC5 RANGAP1 PFKFB4 PDE1C ATL3 SELENOM MARK1 LOC106504189 PSMC6 PRM1 PPP1R3B RABGEF1 OSGIN2 MBOAT7 MLX
AP4S1 ACAD10 NRG3 NOL8 SCO2 LOC100152710 FHAD1 GTF2H3 HS6ST3 MT1A ABI2 ABHD11 ssc-miR-769-3p TDRD1 XPO7 FAABTP FBXO4 CCNG2 ALG14 CTRL SCARF2 WIPF3 MPP7 TRAPPC11 KIFC1
VAMP2 TMEM41B CACNG8 CDC7 KITLG CSGALNACT2 RAMAC CCNE1 BIN3 TFIP11 RFC3 MGRN1 TTC22 RAB19 I3LQ36_PIG GAREM2 STXBP5 LOC110258620 SLC19A2 ATG12 F1RWE6_PIG RIC1 ZNF436 LOC102166678 LRRK2
FUT9 LRRC27 HIVEP2 POU2AF1 LOC100513517 ODAD4 SULF1 OR6V1 ADCK1 COP1 SUN2 IL17F TP53I13 DCHS1 SLC4A7 ATXN7 CHD6 ALG2 SNX14 SMCP SORL1 NT5DC3 TMEM231 CLCN1 ERI2
FOXP4 CDK7 CBLC TSKU PDS5B FOXA3 TMEM67 MN1 KCTD3 SMO CNRIP1 SMARCA1 QRFP HSDL2 MGME1 NTN5 TPM4 FAM117A CRYZL1 AKR7A2 MSI1 BOD1 CMTR2 NCKAP5 CGREF1
MFAP2 ZZZ3 LOC100522263 MON2 TNPO2 AHCYL1 AHSG IAH1 K7GKB8_PIG ISM1 SLFNL1 DCLRE1A COMMD1 BCL11B KLC4 SCARA3 KPTN POPDC3 ATXN2L NDUFS5 IKBKB LDHD ANKRD42 KLHDC8A RPL21
CDH23 GLS CDK13 BOLA3 CCDC126 COL4A1 A0A287AW63_PIG CITED4 IARS2 DFFA WDR6 TBC1D13 KRTCAP3 MYO1B GNPTG RCAN3 FGD3 WDR19 SRBD1 NHLH2 EEF1AKMT3 BUD13 NOL6 KCTD17 POLI
NRG4 CENPE SOD2 SPCS1 CDC40 GALR3 RNF222 GARRE1 VTN IYD XRN2 AZIN2 MAFF HK1 CHI3L1 DHX29 SNTB2 FDXACB1 LSMEM2

Genes annotated directly: confidence 2, Array (2426):
A0A286ZS34_PIG, A0A287ARF8_PIG, A0A287ATV8_PIG, A0A287B6B5_PIG, A0A287BDP1_PIG, A0A5G2QBT0_PIG, A0A5G2QCF0_PIG, A0A5G2QKX6_PIG, A0A5G2QSM7_PIG, ABCA5, ABCB1, ABCB7, ABCB8, ABCE1, ABCF3, ABCG2A, ABHD12, ABHD16A, ABHD2, ABI1, ABR, ACADS, ACADSB, ACADVL, ACBD3,
ACLY, ACO1, ACO2, ACOT7, ACOX1, ACOX2, ACP1, ACP2, ACP5, ACSL1, ACSL3, ACSL4, ACSS1, ACSS2, ACTC1, ACTN1, ACTN4, ACTR10, ACTR1A, ACTR1B, ACTR3, ACVR1, ACVR1B, ACY1, ADAM10,
ADAM19, ADAM9, ADAMDEC1, ADAMTSL3, ADD1, ADD3, ADGRD1, ADGRE5, ADGRG1, ADGRG2, ADGRG6, ADGRL1, ADGRL2, ADH5, ADIPOR2, AFDN, AFF4, AFTPH, AGAP1, AGER, AGFG1, AGO1, AGPAT1, AGPAT2, AGPAT3,
AGPS, AGR2, AGT, AHCYL2, AHNAK, AHR, AIDA, AIFM2, AIG1, AIMP1, AKAP11, AKAP13, AKIRIN1, AKR1A1, ALCAM, ALDH18A1, ALDH2, ALDH9A1, ALG10, ALG11, ALG3, ALMS1, AMD1, AMOT, AMT,
AMZ2, ANAPC1, ANAPC13, ANAPC16, ANKFY1, ANKIB1, ANKLE2, ANKRD10, ANKRD12, ANKRD13A, ANKRD13C, ANKRD22, ANKRD40, ANKRD44, ANKRD50, ANKRD52, ANKRD9, ANO6, ANP32A, ANPEP, ANXA4, ANXA5, ANXA7, AOC1, AP1B1,
AP1G1, AP2B1, AP2M1, AP3M1, APEX1, APH1A, APMAP, ARAF, AREL1, ARF6, ARFGAP3, ARFGEF1, ARFGEF2, ARFGEF3, ARHGAP12, ARHGAP21, ARHGAP32, ARHGAP35, ARHGAP42, ARHGAP5, ARHGEF12, ARHGEF17, ARHGEF2, ARHGEF26, ARHGEF9,
ARID1A, ARID2, ARL1, ARL15, ARL6IP1, ARL6IP5, ARL6IP6, ARMCX3, ARMH3, ARNT, ARPC1A, ARPC1B, ARPC4, ARPC5, ARPC5L, ARRB1, ARRB2, ARRDC4, ARSA, ARVCF, AS3MT, ASAH1, ASB1, ASB6, ASCC2,
ASCC3, ASH1L, ASIC1, ASPH, ASXL2, ATAD1, ATAT1, ATE1, ATF2, ATF3, ATF4, ATF6, ATF6B, ATF7, ATF7IP, ATG2B, ATG5, ATG7, ATL2, ATN1, ATP10B, ATP11B, ATP11C, ATP13A3, ATP2B1,
ATP2C1, ATP5F1A, ATP5F1E, ATP5MC3, ATP5MF, ATP5PB, ATP5PO, ATP6AP2, ATP6V0A2, ATP6V0C, ATP6V0D1, ATP6V1A, ATP6V1B2, ATP6V1E1, ATP8A1, ATP8B1, ATP9A, ATP9B, ATRAID, ATRN, ATRX, ATXN1, ATXN2, ATXN3, AUH,
AUP1, B3GALNT2, B4GALT1, B4GALT5, BABAM1, BABAM2, BACE2, BAG1, BAG3, BAG5, BAIAP2L1, BASP1, BAZ1A, BAZ1B, BAZ2B, BBC3, BBX, BCAS3, BCAT2, BCKDK, BCL2L1, BCL2L11, BCL9L, BCLAF1, BCR,
BFAR, BHLHE40, BIN1, BIRC6, BLNK, BMP4, BMPR1A, BMPR2, BNIP3, BNIP3L, BPI, BPNT1, BPNT2, BRAF, BRD2, BRD4, BRI3BP, BRK1, BROX, BSCL2, BTAF1, BTBD3, BTBD7, BTG1, BTRC,
BUB3, BYSL, BZW1, C12orf4, C15orf48, C16orf72, C1GALT1, C1orf21, C1orf210, C1QA, C1QB, C1QC, C1QL4, C1QTNF6, C2, C3, C4A, C5, C5orf24, C5orf51, C6, C6orf89, C7, C9, CA13,
CAB39, CABIN1, CACHD1, CACUL1, CALCOCO1, CALCOCO2, CALU, CAMK2D, CAND1, CAP1, CAPN15, CAPN5, CAPN9, CAPZA1, CAPZA2, CAPZB, CARMIL1, CASK, CASP3, CASP6, CAVIN3, CBFA2T2, CBL, CBX3, CCAR1,
CCDC149, CCDC186, CCDC43, CCDC50, CCDC6, CCDC71L, CCL19, CCL5, CCNB1, CCNDBP1, CCNG1, CCNH, CCNI, CCNL2, CCNT2, CCNY, CCPG1, CCSER2, CCT2, CCT3, CCT4, CCT5, CCT7, CCT8, CD109,
CD2, CD276, CD2AP, CD302, CD3D, CD4, CD53, CD55, CD58, CD63, CD68, CD86, CD9, CDC26, CDC27, CDC42BPA, CDC42SE1, CDC45, CDC5L, CDC73, CDCP1, CDH17, CDK16, CDK18, CDK19,
CDK4, CDK5RAP3, CDK6, CDK9, CDKN1B, CDKN2B, CDS1, CDS2, CEACAM18, CEBPD, CEBPG, CEBPZ, CELF2, CENATAC, CERS2, CERS5, CERS6, CES1, CES3, CETN2, CFB, CFH, CFI, CFLAR, CFTR,
CHAD, CHCHD2, CHCHD3, CHD2, CHD8, CHGA, CHIC2, CHMP2A, CHMP2B, CHMP3, CHMP4A, CHMP4B, CHMP4C, CHMP5, CHN2, CHPF2, CHPT1, CHST10, CHST4, CHUK, CHURC1, CIAO2B, CIB1, CIDEB, CIDEC,
CILK1, CITED2, CKB, CLCN3, CLDN4, CLDND1, CLEC2D, CLIC2, CLIC4, CLINT1, CLK2, CLMN, CLOCK, CLPTM1, CLPX, CLSTN1, CLTC, CLU, CMAS, CMBL, CMIP, CMPK1, CMTM6, CNDP2, CNGB1,
CNIH4, CNN3, CNOT1, CNOT11, CNOT2, CNOT6L, CNOT7, CNOT8, CNOT9, CNPPD1, CNTF, COBLL1, COG6, COL11A2, COL12A1, COL18A1, COL2A1, COL5A1, COL6A5, COMT, COPA, COPB2, COPG1, COPG2, COPS2,
COPS3, COPS4, COPZ1, COQ2, COQ4, COQ9, CORO2A, COX17, COX4I1, COX5A, COX5B, COX6B1, COX7A2, COX7A2L, COX7C, CPD, CPEB2, CPEB4, CPED1, CPNE1, CPNE3, CPPED1, CPSF3, CPSF6, CRAT,
CREB3, CREB3L2, CREBBP, CREBRF, CREG1, CRIM1, CRKL, CSDE1, CSF2RB, CSNK2A2, CST3, CSTA, CSTB, CSTF1, CSTF2T, CTDNEP1, CTDSP2, CTDSPL, CTNNB1, CTRC, CTSA, CTSB, CTSC, CTSS, CTSV,
CTSZ, CTTNBP2NL, CUEDC2, CUL1, CUL3, CXADR, CXCL12, CXCL16, CYB561, CYB5B, CYBB, CYBRD1, CYC1, CYFIP2, CYGB, CYLD, CYM, CYP3A22, CYP51A1, CYTH1, CYTH2, DAAM1, DAB2, DAD1, DAG1,
DBNDD2, DCAF1, DCAF7, DCP1A, DCTN4, DCTN5, DCTPP1, DCUN1D3, DDIT3, DDR1, DDX17, DDX3X, DDX6, DDX60, DECR1, DEDD, DEF8, DEGS1, DEGS2, DEK, DENND1B, DENND2D, DENND4C, DERL1, DESI2,
DGCR2, DGCR8, DHRS3, DHRS7, DHX15, DHX32, DIABLO, DIAPH2, DICER1, DIMT1, DISP1, DKC1, DLAT, DLG1, DLG5, DLGAP4, DNAJA2, DNAJB11, DNAJC1, DNAJC10, DNAJC3, DNAJC8, DNMBP, DOCK8, DOP1B,
DPAGT1, DPM1, DPP7, DPT, DPY30, DR1, DRAM2, DROSHA, DSG2, DSP, DTD1, DTNA, DTNB, DUSP1, DUSP11, DUSP16, DUSP18, DUSP5, DXO, DYNC1LI2, DYNLL1, DYNLL2, DYNLT1, DYRK1A, EBF1,
ECE1, ECE2, ECH1, ECHDC2, ECM1, ECPAS, EDEM3, EDF1, EEF1B2, EEF1D, EEFSEC, EFCAB14, EFNA1, EFR3A, EGFL8, EGFR, EGLN1, EGLN3, EHD1, EHF, EHHADH, EI24, EIF1, EIF1AY, EIF2A,
EIF2B1, EIF3A, EIF3E, EIF3H, EIF3J, EIF3K, EIF3L, EIF4A1, EIF4A2, EIF4A3, EIF4E, EIF4E3, EIF4EBP1, EIF4EBP2, EIF4G1, EIF4G3, EIF5, EIF5A, EIF6, ELAPOR1, ELF1, ELF2, ELF3, ELF4, ELN,
ELOA, ELOB, ELOVL1, ELOVL5, ELP3, EMC4, EMP2, EMSY, ENAH, ENO1, ENPP1, ENPP2, ENPP4, ENTPD1, ENTPD5, ENTPD6, ENTPD7, EP300, EPAS1, EPB41, EPB41L1, EPC1, EPCAM, EPHX1, EPHX2,
EPRS1, EPS15, EPS8, ERAL1, ERBB3, ERBB4, ERC1, ERCC3, ERGIC1, ERGIC2, ERLEC1, ERLIN2, ERMP1, ERP29, ESRP1, ESRRG, ETFA, ETFDH, ETS1, ETV6, EWSR1, EXOC1, EXOC2, EXOC4, EXOSC10,
EXPH5, EXT1, EYA3, EZR, F1RHI4_PIG, F1RNZ2_PIG, F1RW79_PIG, F1RXG7_PIG, F1S4M2_PIG, F1SDC8_PIG, F1SF13_PIG, F8A1, FA2H, FAF1, FAM102A, FAM120A, FAM120C, FAM13A, FAM168A, FAM171A1, FAM174B, FAM177B, FAM204A, FAM20B, FAM3C,
FAM53B, FAM76A, FAR1, FARP1, FARSB, FAXC, FBLN1, FBXL20, FBXL5, FBXO11, FBXO28, FBXO33, FBXO8, FBXW11, FBXW4, FBXW5, FCER1G, FCGR2B, FCGRT, FCHSD2, FDFT1, FEM1B, FGD4, FGFR2, FH,
FHIP2A, FHL2, FHOD3, FIP1L1, FKBP10, FLRT3, FMNL2, FMR1, FNBP1, FNBP1L, FNDC3B, FOLR2, FOXA1, FOXJ3, FOXK2, FOXO1, FOXO3, FRRS1, FRS2, FRY, FRZB, FUBP1, FUCA1, FUCA2, FUNDC2,
FURIN, FUS, FUT2, FUT8, FXR1, FXYD3, FXYD6, FYCO1, FYN, FYRD1, FYTTD1, FZD4, FZD5, G3BP1, GAB1, GABBR1, GAK, GALK2, GALNT1, GALNT10, GALNT2, GALNT3, GALNT7, GAMT, GAN,
GANAB, GATA6, GATAD2B, GBA1, GBA2, GBF1, GCNT3, GDI2, GFPT1, GFRA1, GFUS, GGN, GHITM, GHRL, GHSR, GID8, GJA1, GLG1, GLIPR1, GLIPR2, GLIS2, GLIS3, GLO1, GLRX5, GLT8D1,
GLTP, GLUD1, GLUL, GM2A, GMDS, GMFB, GNA12, GNAI1, GNAI2, GNAI3, GNB2, GNG10, GNG2, GNPTAB, GOLGA4, GOLGA7, GOLM2, GOLPH3L, GORASP2, GOSR1, GOSR2, GOT1, GOT2, GP1BB, GP2,
GPA33, GPAA1, GPANK1, GPAT4, GPBP1, GPBP1L1, GPCPD1, GPER1, GPM6B, GPR107, GPR155, GPRC5C, GPX4, GRB2, GRIA3, GRK3, GRK5, GRN, GSC2, GSK3A, GSK3B, GSPT1, GSR, GTF2A2, GTF2I,
GYG1, GYS1, GZMB, H1-3, H2AC12, H2AC20, H2AC21, H2AW, H2AZ1, H3-3A, HABP2, HACD2, HACD3, HACE1, HADH, HADHA, HBB, HCCS, HDAC1, HDAC9, HDDC3, HDGF, HECTD1, HECTD2, HELZ,
HERC1, HERC2, HGSNAT, HIBADH, HID1, HIF1A, HIF1AN, HIGD1A, HIGD2A, HIP1, HIP1R, HIRA, HM13, HMBOX1, HMGB1, HMGCS1, HMGN4, HNF4A, HNRNPA2B1, HNRNPC, HNRNPDL, HNRNPH3, HNRNPK, HNRNPUL1, HOOK3,
HP1BP3, HPGD, HPSE, HSD17B10, HSD17B12, HSD17B2, HSD17B4, HSP90AA1, HSP90B1, HSPA5, HSPD1, HSPE1, HSPG2, HUWE1, HYAL1, I3LBH4_PIG, IARS1, IBTK, ICA1L, ID2, IDE, IDH3A, IDH3B, IDH3G, IDS,
IFI30, IFI44, IFIT5, IFNGR1, IGBP1, IGF1R, IGF2R, IGFBP7, IGSF3, IKZF2, IKZF3, IL13RA1, IL17RA, IL1A, IL1R1, IL6ST, ILK, ILRUN, INHA, INO80D, INPP4A, INPP5A, INSIG1, INTS12, INTS3,
IPO5, IQGAP1, IRAK1, IRAK2, IRAK3, IRAK4, IREB2, IRF2, IRF3, IRF6, IRF9, ISG12(A), ISG15, IST1, ITGA10, ITGA2, ITGA3, ITGA6, ITGAV, ITGB1, ITGB4, ITIH5, ITPA, ITPK1, ITPR2,
ITPR3, ITSN2, IVD, IVNS1ABP, JMJD1C, JPT1, JPT2, JTB, JUP, K7GNK3_PIG, KALRN, KANK4, KANSL1, KARS1, KAT6A, KAT6B, KAT7, KCMF1, KCNJ15, KCNJ16, KCNK1, KDELR1, KDELR3, KDM1A, KDM2A,
KDM5A, KDM5C, KDM6A, KHDC4, KHNYN, KIAA1671, KIDINS220, KIF13B, KIF1B, KIF2A, KIF5B, KIF7, KIFBP, KIRREL1, KIT, KLF12, KLF13, KLF3, KLF4, KLF6, KLHDC3, KLHL22, KLHL24, KLHL28, KLHL42,
KLHL9, KMO, KMT2A, KMT2C, KPNA3, KPNB1, KRAS, KREMEN1, KRT18, KRT20, KRTCAP2, KYNU, LAMA2-2, LAMB1, LAMC2, LAMTOR3, LAMTOR5, LANCL2, LAPTM4A, LAPTM4B, LARP4, LARP4B, LATS1, LCAT, LCLAT1,
LCP1, LDAH, LDB1, LDHB, LDLRAP1, LENG8, LEPROT, LGALS3, LGALS8, LGALSL, LIMA1, LIMD1, LIMS1, LIN7C, LIPA, LIPH, LMAN1, LMBRD2, LMO3, LMO7, LOC100127131, LOC100152536, LOC100155572, LOC100510975, LOC100512174,
LOC100512181, LOC100512195, LOC100514909, LOC100515348, LOC100515534, LOC100515554, LOC100517129, LOC100518170, LOC100522887, LOC100524999, LOC100623255, LOC100624648, LOC100626318, LOC100736566, LOC100737180, LOC100737768, LOC100739719, LOC102159861, LOC102164863, LOC102165761, LOC110255360, LOC110257159, LONP2, LPIN3, LPP,
LRATD2, LRBA, LRCH1, LRCH4, LRIG1, LRP10, LRP6, LRPAP1, LRRC1, LRRC20, LRRC28, LRRC47, LRRC58, LRRC8B, LRRIQ4, LSG1, LSM1, LSR, LTA4H, LTBP1, LUZP1, LY6G5B, LYN, LYPLA1, LYST,
LYZL6, LZTS2, M6PR, MAB21L3, MACC1, MACF1, MADCAM1, MADD, MAGED1, MAGI3, MAGT1, MAN1A2, MANBAL, MANEA, MAOA, MAP2K4, MAP3K1, MAP3K2, MAP3K7, MAP4K3, MAPK14, MAPK1IP1L, MAPK8, MAPKBP1, MAPRE1,
MAPRE2, MARCHF5, MARF1, MATN2, MATN4, MAVS, MAX, MBD2, MBD5, MBNL1, MBNL2, MBNL3, MBOAT2, MCCC2, MCL1, MCM2, MCMBP, MCOLN2, MCU, MDM2, MEA1, MEAF6, MECOM, MED12, MED13,
MED13L, MED14, MED28, MED6, MEF2A, MEF2D, MET, METAP2, MEX3C, MFSD6, MGA, MGAT4A, MGLL, MGST3, MIA3, MICAL2, MICAL3, MICU1, MICU2, MID1, MIEN1, MIER3, MIF, MIF4GD, MINK1,
MIR1343, MIR210, MIR338, MIR370, MIR574, MITF, MKLN1, MKNK1, MLF2, MLLT10, MLXIP, MMADHC, MMP13, MMP15, MMUT, MOB1B, MORF4L1, MORF4L2, MPZL1, MRM1, MROH1, MRPL17, MRPL39, MRPL49, MRPS10,
MRPS21, MRPS26, MRPS35, MRTFB, MSL3, MSMO1, MSN, MST1R, MTA3, MTARC2, MTCH1, MTCL2, MTDH, MTMR2, MTMR3, MTSS1, MTSS2, MTUS1, MX1, MXD1, MXI1, MYADM, MYBL2, MYD88, MYH11,
MYO10, MYO1A, MYO1E, MYO6, MYOF, N4BP1, NAA10, NAA15, NAA25, NAA50, NAA60, NAALADL2, NABP1, NACA, NAGK, NAMPT, NAP1L1, NARS1, NAV1, NAXE, NBEAL1, NBEAL2, NBN, NBR1, NCEH1,
NCK1, NCK2, NCKAP1, NCOA1, NCOA2, NCOA3, NCOA4, NCOA6, NCOR2, NCSTN, NDFIP2, NDRG1, NDUFA12, NDUFA9, NDUFAB1, NDUFB2, NDUFB8, NDUFS2, NDUFS4, NDUFV2, NDUFV3, NEDD4L, NELFCD, NELFE, NEO1,
NF1, NFE2L1, NFIB, NFKBIZ, NFS1, NGEF, NHERF1, NHERF2, NHSL1, NIBAN1, NICN1, NID1, NIFK, NIPAL1, NIPBL, NIPSNAP3A, NISCH, NKRF, NKTR, NLRC5, NME1, NME4, NME7, NMT1, NNAT,
NNT, NOL3, NOL4L, NOM1, NOP10, NOP53, NOP58, NOTCH2, NPC2, NPEPPS, NPPC, NPTN, NR1D1, NR1I2, NR2C2, NR2F2, NRAS, NRBP1, NREP, NRM, NRP1, NSD3, NSDHL, NT5C2, NT5DC1,
NTAN1, NTN1, NUCB1, NUDT4, NUDT7, NUFIP2, NUMA1, NUP214, NUP50, NUP85, NXF1, NXN, OAS2, OBSL1, ODF2, OGA, OGDH, OGN, OGT, OLFM4, OLFML3, OPTN, OR13G1, ORC4, ORMDL2,
OSBPL3, OSMR, OSTM1, OTUD5, OTULINL, OXA1L, OXR1, OXSR1, P4HA1, PABPC1, PABPC4, PABPN1, PAFAH1B1, PAFAH1B2, PAK1, PAN3, PANK2, PANK3, PAPOLA, PAPSS2, PAQR5, PARG, PARK7, PARL, PARM1,
PARN, PARP14, PARP16, PARP4, PARVA, PCBP4, PCCB, PCGF2, PCK1, PCNA, PCNX1, PCOLCE, PCSK6, PCSK7, PCYOX1, PCYT1A, PDCD11, PDCD1LG2, PDCD6IP, PDE4D, PDE6D, PDE8A, PDGFD, PDGFRA, PDIA4,
PDIA6, PDK3, PDLIM5, PDZD8, PEAK1, PEBP1, PECR, PEDS1, PELI2, PEMT, PEPD, PERP, PES1, PEX1, PEX19, PEX5, PFKFB3, PFKP, PFN1, PGAM1, PGAP1, PGAP6, PGD, PGM1, PGRMC2,
PHC3, PHF11, PHF20L1, PHIP, PHKA2, PHLDA1, PHRF1, PI4KA, PIAS1, PICALM, PIGA, PIGB, PIGC, PIGN, PIGP, PIGT, PIGU, PIK3AP1, PIK3C2A, PIK3C2B, PIK3C2G, PIK3C3, PIK3R1, PIP5K1A, PIR,
PITPNA, PITPNB, PJA2, PKIB, PKIG, PKN2, PLAC9, PLCB1, PLCB4, PLCE1, PLD3, PLEK2, PLEKHA3, PLEKHA6, PLEKHA8, PLEKHB2, PLEKHF1, PLLP, PLOD2, PLPBP, PLPP1, PLPP2, PLPP3, PLS3, PLTP,
PLXNA1, PLXNC1, PNISR, PNLIPRP2, PNP, PNRC1, POC1B, POF1B, POFUT4, POLDIP3, POLR1D, POLR2A, POLR2B, POLR2C, POLR2F, POLR2G, POLR2M, POLR3K, PON2, POPDC1, POSTN, POU2F1, PPA1, PPARD, PPARGC1A,
PPCS, PPIA, PPIB, PPIE, PPIF, PPIG, PPIL2, PPIL3, PPM1A, PPM1B, PPP1CB, PPP1R12A, PPP1R15A, PPP1R15B, PPP1R2, PPP2CB, PPP2R1A, PPP2R1B, PPP3CA, PPP3CB, PPP4R2, PPP4R3A, PPP4R3B, PPP6C, PPT1,
PPT2, PRCP, PRDM2, PRDX3, PREB, PRELID3B, PREX1, PRIMA1, PRKAA1, PRKAB2, PRKAG1, PRKAR1A, PRKCA, PRKCI, PRKD3, PRMT2, PRMT5, PRNP, PROM1, PROM2, PRORP, PRP4K, PRPF40A, PRPF8, PRR13,
PRR14L, PRRC2A, PRRG1, PRRT1, PRRT3, PRRX2, PRSS23, PRSS36, PRTFDC1, PSAP, PSEN1, PSENEN, PSKH1, PSMA4, PSMB1, PSMB6, PSMC5, PSME1, PSME2, PSME3, PSMF1, PSPC1, PTAR1, PTBP3, PTDSS1,
PTEN, PTGER3, PTGES2, PTGIS, PTPN11, PTPN12, PTPN13, PTPN14, PTPN3, PTPRA, PTPRC, PTPRK, PTTG1IP, PUM1, PUM2, PUS10, PXK, PXMP4, PYGL, QDPR, QKI, QRICH1, QSOX1, R3HDM2, RAB11A,
RAB11FIP1, RAB11FIP2, RAB14, RAB18, RAB1A, RAB25, RAB27A, RAB2A, RAB30, RAB3D, RAB3GAP2, RAB40B, RAB5A, RAB6A, RAB7A, RAB9A, RABEP1, RABIF, RACK1, RAD23B, RAE1, RAI14, RALB, RALBP1, RALGAPA1,
RALGAPB, RALY, RAN, RANBP1, RANBP9, RAP1GAP2, RAPGEF1, RAPH1, RARRES2, RASEF, RASGRP1, RB1CC1, RBBP6, RBBP7, RBCK1, RBL2, RBM15, RBM39, RBM47, RBM6, RBM8A, RBMS1, RBMS2, RBPJ, RC3H1,
RC3H2, RCC2, RCOR1, RCSD1, RDH11, RDX, REEP3, REG3G, REPS1, RER1, RETREG1, RETREG3, RETSAT, REV3L, REXO2, RFK, RFLNA, RFX7, RGPD4, RGS4, RHBDD2, RHOJ, RHOU, RIDA, RIGI,
RILPL1, RING1, RIOK3, RMND5A, RNASE1, RNASET2, RND3, RNF10, RNF103, RNF11, RNF13, RNF146, RNF149, RNF150, RNF181, RNF38, RNF4, RNPS1, ROCK2, ROMO1, RPAP2, RPL10A, RPL12, RPL13A, RPL14,
RPL24, RPL32, RPL34, RPL6, RPL7, RPLP1, RPN1, RPP21, RPRD2, RPS18, RPS27, RPS5, RPS6KA3, RPS6KB1, RPS7, RPS8, RPS9, RPSA, RRAGA, RRAS, RRBP1, RRP15, RSC1A1, RSF1, RSPO3,
RTCB, RTF1, RTL6, RUBCN, RUFY2, RUNX3, RXRB, RYBP, RYK, RYR2, S100A11, SACM1L, SAP130, SAP18, SAP30L, SAR1A, SARAF, SARS1, SBDS, SBNO1, SC5D, SCAMP2, SCAMP3, SCAPER, SCARB1,
SCARB2, SCD5, SCFD2, SCIN, SCML1, SCNN1A, SCPEP1, SCYL2, SDC2, SDC4, SDF4, SDK1, SEC11A, SEC11C, SEC23A, SEC23IP, SEC24B, SEC24C, SEC24D, SEC31A, SEC61A1, SEC62, SEC63, SECISBP2L, SEL1L3,
SELENBP1, SELENOF, SEM1, SEMA5A, SEPTIN11, SEPTIN2, SEPTIN5, SEPTIN7, SERBP1, SERINC1, SERINC3, SERP1, SERPINB1, SERPINB5, SERPINF1, SERTAD2, SERTAD3, SET, SETBP1, SETD2, SETD3, SETD7, SETX, SF3A1, SF3A3,
SF3B3, SFT2D1, SGCD, SGK1, SGPL1, SGPP2, SGSH, SGSM1, SGSM3, SH2B3, SH3BGRL, SH3BGRL2, SH3D19, SH3GLB1, SH3PXD2B, SH3YL1, SHISA5, SHOC2, SHROOM3, SHTN1, SIAE, SIDT1, SIK3, SIM2, SKA2,
SKIC2, SLA-11, SLA-6, SLA-DQA, SLA-DQB1, SLAIN2, SLC10A7, SLC12A6, SLC16A1, SLC1A5, SLC22A17, SLC22A23, SLC25A1, SLC25A11, SLC25A29, SLC25A3, SLC25A35, SLC25A36, SLC25A38, SLC25A44, SLC29A1, SLC2A10, SLC2A12, SLC2A3, SLC30A6,
SLC30A7, SLC30A9, SLC33A2, SLC35A3, SLC35A5, SLC35G1, SLC37A1, SLC37A4, SLC38A2, SLC38A9, SLC39A11, SLC39A14, SLC39A7, SLC39A9, SLC3A2, SLC40A1, SLC44A1, SLC44A3, SLC49A4, SLC50A1, SLC60A1, SLC6A6, SLC6A8, SLC71A1, SLC7A7,
SLC9A1, SLC9A4, SLC9A6, SLC9A8, SLIRP, SLIT2, SLK, SLMAP, SMAD3, SMAD4, SMAD9, SMAP2, SMARCA2, SMARCA5, SMARCB1, SMARCC1, SMC3, SMG7, SMIM11, SMPDL3A, SMPDL3B, SMU1, SMYD2, SNAP23, SND1,
SNRPA, SNU13, SNX13, SNX17, SNX27, SNX3, SNX5, SNX7, SNX9, SOCS3, SOD1, SORT1, SOS2, SOX9, SP1, SP3, SPAG9, SPAST, SPATS2, SPATS2L, SPCS2, SPCS3, SPINK4, SPINT2, SPO11,
SPP1, SPRED1, SPRED2, SPTAN1, SPTLC2, SQLE, SQOR, SRC, SRF, SRGN, SRP72, SRPK1, SRPRB, SRPX, SRRM2, SRRT, SRSF1, SRSF11, SRSF2, SRSF3, SRSF4, SRSF6, SRSF7, SSB, SSBP4,
ssc-miR-150, ssc-miR-181d-5p, ssc-miR-202-5p, ssc-miR-30a-5p, SSH1, SSH3, SSR3, SSTR1, ST13, ST14, ST3GAL3, ST6GAL1, ST6GALNAC2, ST6GALNAC4, ST7L, STAG2, STAM2, STAT1, STAT2, STAT3, STAT5A, STAT5B, STAU1, STAU2, STIM1,
STK17B, STK24, STK38, STRADB, STRN, STT3A, STT3B, STX16-NPEPL1, STX17, STX5, STX7, STXBP3, STYK1, SUCLG2, SUDS3, SUMO2, SUPT20H, SUPT4H1, SURF4, SUSD6, SUZ12, SYAP1, SYNCRIP, SYNE1, SYNGAP1,
SYNGR1, SYNJ2BP, SYPL1, SYTL5, SZRD1, SZT2, TAB2, TADA3, TAF1, TAF2, TAF4, TAF9B, TAGLN2, TAOK1, TAOK3, TAP1, TARBP1, TAX1BP1, TBC1D5, TBC1D9, TBCD, TBL1XR1, TBL2, TBXAS1, TC2N,
TCEANC, TCF25, TCF4, TCF7L2, TCN2, TCP1, TEK, TENM1, TENT5A, TENT5C, TEP1, TES, TESK1, TET1, TET2, TET3, TEX261, TEX264, TFCP2L1, TFF3, TFG, TFRC, TGM2, TGM3, THOC2,
THRA, THRAP3, THRB, THSD4, TIAL1, TIMM50, TIPARP, TJP1, TJP2, TKT, TLE4, TLK1, TLN1, TLR2, TLR4, TM2D2, TM4SF1, TM4SF20, TM7SF3, TM9SF2, TM9SF4, TMBIM1, TMBIM4, TMC5, TMCC3,
TMCO1, TMED4, TMED8, TMEM116, TMEM131, TMEM141, TMEM144, TMEM167B, TMEM176B, TMEM181, TMEM214, TMEM248, TMEM254, TMEM33, TMEM45A, TMEM45B, TMEM54, TMEM62, TMEM63A, TMEM63B, TMEM68, TMEM70, TMEM87A, TMEM98, TMOD3,
TMTC2, TMUB1, TMX1, TMX4, TNFRSF1B, TNKS, TNKS2, TNRC6A, TNRC6C, TNS3, TOM1L1, TOMM20, TOMM22, TOP2A, TOR1AIP1, TOR3A, TOX3, TOX4, TP53BP1, TP53INP1, TP53INP2, TPCN1, TPD52, TPI1, TPK1,
TPR, TPST1, TRA2A, TRA2B, TRADD, TRAF3IP2, TRAF4, TRAK1, TRAK2, TRAM1, TRAM2, TRANK1, TRAPPC4, TRAPPC6B, TRAPPC8, TRAPPC9, TRIM8, TRIM9, TRIOBP, TRPC4AP, TRRAP, TSC1, TSLIG3A, TSN, TSPAN12,
TSPAN14, TSPAN3, TSPYL1, TSPYL2, TST, TTBK1, TTC13, TTC3, TTC39A, TTC7B, TTYH3, TUBB, TUBB4A, TUBG2, TUT4, TVP23C, TWF1, TWSG1, TXN, TXN2, TXNDC11, TXNDC12, TXNDC15, TXNDC5, TXNRD1,
TYROBP, U2SURP, UAP1, UBA1, UBALD2, UBAP2, UBAP2L, UBD, UBE2A, UBE2H, UBE2J1, UBE2K, UBE2L3, UBE2N, UBE2Q1, UBE2Z, UBE3C, UBE4A, UBE4B, UBFD1, UBL5, UBLCP1, UBN2, UBP1, UBR4,
UBXN1, UBXN4, UCHL3, UCHL5, UFL1, UGCG, UGDH, UGGT1, UGP2, UGT1A6, UHMK1, ULK1, UNC5B, UPF3B, UQCC2, UQCR10, UQCRC1, UQCRC2, UQCRFS1, UROS, USF1, USF3, USO1, USP22, USP24,
USP25, USP3, USP30, USP32, USP34, USP4, USP7, UTRN, UVRAG, VAMP3, VAMP7, VCAN, VCP, VDAC2, VDAC3, VEGFA, VEZF1, VEZT, VHL, VIL1, VKORC1, VKORC1L1, VPS26A, VPS28, VPS29,
VPS35, VPS36, VPS39, VPS4B, VSIG2, VSIG4, VSIR, VTI1A, WAC, WARS1, WASF2, WASHC5, WASL, WBP11, WBP1L, WDR13, WDR55, WDR82, WDTC1, WFDC2, WHR1, WIPF1, WIPF2, WNK1, WSB1,
WSB2, WTAP, WWP1, WWP2, WWTR1, XBP1, XIAP, XK, XPC, XPNPEP1, XPO1, XPO6, XRN1, YAP1, YBX1, YBX3, YEATS2, YIPF1, YIPF3, YPEL5, YWHAG, YWHAH, YWHAQ, ZAR1, ZBTB11,
ZBTB17, ZBTB20, ZBTB22, ZBTB38, ZBTB41, ZBTB43, ZBTB44, ZBTB47, ZBTB7A, ZBTB7C, ZC3H13, ZC3H14, ZC3H7A, ZC3HAV1, ZCCHC14, ZDHHC16, ZDHHC20, ZDHHC3, ZDHHC6, ZDHHC9, ZEB2, ZFAND3, ZFHX3, ZFP36L1, ZFP36L2,
ZFP64, ZFYVE1, ZFYVE21, ZHX1, ZKSCAN1, ZMAT2, ZMIZ1, ZMYM2, ZMYM3, ZMYND11, ZMYND8, ZNF148, ZNF207, ZNF384, ZNF644, ZNF652, ZNF664, ZNF703, ZNF706, ZNF800, ZNF827, ZNRF2, ZRANB2, ZYG11B, ZYX,
ZZEF1

Genes annotated directly: confidence 3, Array (251):
ARPC2, TRIP12, PGK1, ssc-miR-499-5p, SDHA, SEL1L, SLC31A1, NQO1, TFF2, COX6A1, PRKAR2A, HNRNPF, RPS12, COL3A1, ANXA11, RPS3, TGFBR2, ANG, PDIA3, PCBP2, CKMT1A, IDH2, GNA13, RPL5, KLF5,
ABLIM1, ND4, PGB, FAM3B, EEF1A1, ND1, PTMA, BSG, TMSB10, NUDT3, SON, ERP44, PIGR, COX1, LOC100621389-5, LGALS4, IGFBP5, F1STV2_PIG, ATP6V0E1, F11R, SSR2, ITM2B, HNRNPL, ARCN1, FCN2,
GNAS, SLC9A2, ACTG2, LGMN, PHYH, MAL2, PBX2, LOC100154071, COX3, RPS24, PAK2, LOC100519675, ATP5IF1, TMED10, RTN3, CD164, PNRC2, PTP4A1, HTRA1, TLR3, SLC44A4, PSMB4, RPS6, ATP6, RPL36AL,
ND3, MAL, CLDN18, ATP2A3, KRT8, SPARC, SYTL2, BCAS1, DUOX2, TUBA4A, HSPA8, BAG6, CDC42, HLA-DRA, ATG4A, LOC100737113, RBMX, EXOSC7, SDHB, CHP1, ITM2C, VAPB, GOLM1, PDHA1, B2M,
BPIFB1, DAZAP2, TMEM9B, MDH1, RPS4X, ATP5F1B, COX2, YWHAZ, GPI, GABARAP, ACTR2, VIM, TMSB4X, PPARG, NFE2L2, RAB10, HSPB6, DDX39B, APLP2, LARP1, HSP90AB1, TEAD1, ANXA2, A2M, ATP5MC1,
PLS1, KNG1, TM9SF3, ND2, LOC100624650, CAPN2, KMT2E, CTSH, CDIPT, MIR328, TMBIM6, LGALS9, DCN, FHL1, LAMP2, USP9X, ssc-miR-10a-5p, FN1, DDOST, MYL12A, RPL4, GET4, TMEM59, TSPAN1, TMED2,
SLA-2, SELENOP, ACTA2, CAV1, CSNK2A1, CFL1, SF3B1, ATP4A, APP, CA9, FKBP1A, CLCA1, LPCAT3, TSC22D3, RAB27B, BPIFB4, PCMTD1, A0A286ZUD7_PIG, ADNP, S100A6, ANKRD17, SLA-DRB1, MUC2, ESD, GAPDH,
SLC4A4, DYNLRB1, YWHAB, CALM1, ACTB, ND5, FBXO21, SAT1, LOC100517166, BCL7C, RPL19, SLA-DMA, FOXN3, ATP1A1, ARF1, MAPK1, IGF2, JOSD1, UBA3, COL1A2, LYZ, ATP1B1, FLNB, MYO1D, FTL,
PRDX1, PCBP1, FCGBP, ACTG1, MLEC, MDH2, SLC25A5, PLP2, SRI, CCND2, HSD17B8, ATP4B, MUC13, SDCBP, SRPRA, GPX2, ATP8, CYTB, VCL, CCDC25, NFAT5, EIF4H, RGS5, PPP1CC, PRRC2C,
ND4L, NUCKS1, FRYL, SUCLG1, EPB41L4B, TXNIP, SREBF2, CD47, OLA1, HNRNPA1, PGC, PKM, FBN1, LUM, RPL8, FLOT1, TSC22D1, ATP5MC2, MUC1, UBB, JCHAIN, TAGLN, CA2, JAK1, HIPK1,
LOC100158121-2
